# L-serine ammonia-lyase activity

Organism: Xenopus laevis
Source: Gene Ontology annotations
Aspect: molecular function
Evidence codes: IEA electronic annotation

Catalysis of the reaction: L-serine = pyruvate + NH4+.

Genes annotated directly: enables, IEA (4):
sds.L sds.S sdsl.S srr.L

Identifier: GO:0003941
Synonyms: L-serine deaminase activity; L-serine hydro-lyase (deaminating) activity
Parent terms: is a ammonia-lyase activity
